Phenotype: chemical compound accumulation: increased (phosphatidylcholine 32:1)
Species: Saccharomyces cerevisiae S288C
Database: Saccharomyces Genome Database phenotype annotations
Parent terms: is a chemical compound accumulation: increased

Genes whose perturbation gives this phenotype (1):
- GPC1 (glycerophosphocholine acyltransferase): overexpression, classical genetics PMID:30514764
